Organism: Homo sapiens
Source: HGNC gene groups

Family (7):
- INSL4 (insulin like 4)
- INSL6 (insulin like 6)
- INSL3 (insulin like 3)
- RLN1 (relaxin 1)
- INSL5 (insulin like 5)
- RLN2 (relaxin 2)
- RLN3 (relaxin 3)

Family (3):
- IGF1 (insulin like growth factor 1)
- IGF2 (insulin like growth factor 2)
- INS (insulin)

Gene group: Insulin/relaxin superfamily
The insulin superfamily proteins (ISPs), in particular, insulin, IGFs and relaxin proteins are key modulators of animal physiology. They are known to have evolved from the same ancestral gene and have diverged into proteins with varied sequences and distinct functions, but maintain a similar structural architecture stabilized by highly conserved disulphide bridges. References: PMID:38973776, PMID:887933.
Identifier: HGNC group 3575
Child terms with annotated genes: Relaxin family (RLN) (7); Insulin family (3)
